secondary active sulfate transmembrane transporter activity
Xenopus laevis, Gene Ontology annotations

Enables the secondary active transfer of sulfate from one side of a membrane to the other. Secondary active transport is the transfer of a solute across a membrane, up its concentration gradient. The transporter binds the solute and undergoes a series of conformational changes. Transport works equally well in either direction and is driven by a chemiosmotic source of energy. Secondary active transporters include symporters and antiporters.

Identifier: GO:0008271
Synonyms: secondary active sulphate transmembrane transporter activity; sulphate porter activity
Parent terms: is a sulfate transmembrane transporter activity; is a secondary active transmembrane transporter activity
Aspect: molecular function
Evidence codes: IEA electronic annotation

Genes annotated directly: enables, IEA (8):
slc26a1.L, slc26a11.L, slc26a2.L, slc26a2.S, slc26a4.3.L, slc26a4.3.S, slc26a5.L, slc26a5.S
